X-linked lissencephaly 1
Xenopus laevis, Alliance of Genome Resources disease annotations

A lissencephaly characterized by classic lissencephaly and intellectual disability in males that has material basis in mutation in DCX on chromosome Xq23.

Identifier: DOID:0112239
Synonyms: DCX-RELATED DISORDER; lissencephalies type 1; lissencephaly 1; lissencephaly type 1; lissencephaly type 1 due to doublecortin gene mutation; LISX1
Parent terms: is a lissencephaly; is a X-linked monogenic disease
Evidence codes: IEA electronic annotation

Associated genes (2):
- dcx.L (doublecortin L homeolog): implicated via orthology, IEA based on DCX (Hsa)
- dcx.S (doublecortin S homeolog): implicated via orthology, IEA based on DCX (Hsa)
